lateral wall of outer hair cell
Bos taurus, Gene Ontology annotations

The lateral wall of an outer hair cell (OHC) is a unique trilaminate composite consisting of the plasma membrane, an underlying cytoskeletal network containing an actin-spectrin cortical lattice, and an adjacent system of circumferential lamellar organelles known as the subsurface cisternae.

Identifier: GO:0120249
Synonyms: outer hair cell lateral wall
Parent terms: is a lateral part of cell
Aspect: cellular component
Evidence codes: IEA electronic annotation

Genes annotated directly (1):
- SLC26A5 (solute carrier family 26 member 5): located in, IEA
